Organism: Saccharomyces cerevisiae
Source: YeastEnrichr library KEGG 2019
Set type: genes taking part in a curated pathway

Genes (14):
ARO8 ALD3 ALD2 ADH4 ADH3 ADH5 UGA2 ADH1 ADH2 HIS5 AAT1 AAT2 SFA1 ARO9

Set: Tyrosine metabolism
